Disease: early childhood-onset progressive leukodystrophy
Species: Saccharomyces cerevisiae S288C
Database: Alliance of Genome Resources disease annotations
Description: A leukodystrophy characterized by infantile onset of stagnation and regression of motor and language development progressing to complete lack of communication and purposeful movement that has material basis in homozygous mutation in the ACER3 gene on chromosome 11q13.
Identifier: DOID:0070744
Synonyms: ACER3-related condition; alkaline ceramidase 3 deficiency; early childhood-onset progressive leukodystrophy; PLDECO
Parent terms: is a autosomal recessive disease; is a leukodystrophy
Evidence codes: IEA electronic annotation

Associated genes (2):
- YPC1 (phytoceramidase): implicated via orthology, IEA based on ACER3 (Hsa)
- YDC1 (alkaline dihydroceramidase): implicated via orthology, IEA based on ACER3 (Hsa)
